Disease: inverted papilloma
Species: Mus musculus
Database: Alliance of Genome Resources disease annotations
Description: A mucosal tumor of the urinary bladder or nasal cavity in which proliferating epithelium is invaginated beneath the surface and is more smoothly rounded than in other papillomas. (Stedman, 25th ed)
Identifier: DOID:3179
Synonyms: Inverted Papillomas; squamous cell inverted papilloma
Parent terms: is a papilloma
Evidence codes: IEA electronic annotation

Associated genes (4):
- Cdkn1a (cyclin dependent kinase inhibitor 1A): marker via orthology, IEA based on CDKN1A (Hsa)
- Hgf (hepatocyte growth factor): marker via orthology, IEA based on HGF (Hsa)
- Kdr (kinase insert domain protein receptor): marker via orthology, IEA based on KDR (Hsa)
- Vegfa (vascular endothelial growth factor A): marker via orthology, IEA based on VEGFA (Hsa)
